Transcription factor: DMRTB1 (DMRT like family B with proline rich C-terminal 1)
Species: Homo sapiens
Database: ChEA3 tissue library, urinary
Content: genes co-expressed with the factor in samples of this tissue

Co-expressed genes (300):
RP11-575M4.1, CCDC63, ACTRT2, ZSCAN10, SLC25A3P1, CATSPER4, ATP1A2, APELA, HAPLN4, C1orf94, CST13P, CYP2A13, SPATA31A1, OPTC, VRTN, RP11-547M24.1, FAM90A28P, TERF1, IGSF1, GPR139, PTPN5, CALN1, CCER1, EIF4E1B, CRIPTO,
OR52A1, SLC7A3, POU5F1, LRIT1, LRAT, MTA3, CRYGEP, CRABP1, C13orf42, PCYT1B, L1TD1, RND2, LELP1, GLT1D1, HES3, DPPA5, CACNG7, ZFP42, RP11-114H24.2, NLGN4X, ADCY2, PLA2G3, UNC5D, SPATA31E3P, OR6X1,
GALNTL5, DPPA4, PHC1, TMEM132B, PAK1, RIT2, GRID2, HHLA1, NKAIN1, RP11-640N20.6, GABRB3, CRYBA4, AASS, SNX33P1, RP11-359H3.1, GUCA1A, DPPA3, HLA-DPA3, CHGA, DNMT3B, PTPRZ1, PMEL, FGFBP3, KLHL7, TCP10L3,
RPL39L, LL0XNC01-16G2.1, HTR1A, VASH2, CFAP95, C19orf84, OR10G8, GH1, LCN9, CNMD, GRM4, GABRA5, ASH2L, TMEM151B, OR5AP2, KRTAP13-1, SALL2, LRRN1, JPH4, HCN4, PAICSP7, FAM131B, C2orf78, SOX2, CUZD1,
TRIM71, LL22NC03-22A12.9, HHIPL1, DUX4L26, ABHD12B, LHFPL1, LIN28A, REXO1L2P, USP44, RP11-419L9.1, TESMIN, RP11-432M8.5, SYNDIG1L, AP000438.4, SEPHS1, COL19A1, ABCD1P2, NAP1L3, C16orf96, GLT6D1, IGSF21, AP000567.27, POM121L12, CDC27P1, KRTAP13-4,
DBX1, AC023491.2, FAM218BP, C16orf82, GET1P1, CPNE9, SYT6, MZB1, POLR3G, NANOGP8, RP11-320A16.1, ANOS1, RP11-277E18.2, FOXH1, AC079355.1, CT476828.20, OR8J1, KRTAP24-1, CDYL, SCN4A, RAB37, UCMA, TUNAR, BOD1L2, TMEM132D,
PDZD4, RP5-1155K23.4, DUX4L33, NOBOX, CENPVL1, RP11-141O19.1, RARRES2P10, DNM1P47, NME8, PLAAT5, MAS1LP2, CETN1, RP11-277J24.1, TULP1, SYN3, MRPL20, CT476828.21, CT476828.5, HTR3C, GH2, INMT, ROCK1P1, PROKR1, SLC30A4, RP11-321E2.2,
SCG3, TCP10L2, FEZF1, RP11-359E7.3, SLC29A4P2, CLXN, CNTNAP2, OTX2, CAMKV, DAZ3, GYG2, AP000403.3, LRRK1, SCGB3A2, PRM1, DUX4L19, PDYN, EFCAB12, FAM166AP6, GOLGA6D, AP3B2, LARGE1, RLN3, CACNG5, OR10K1,
PRDM14, TENT5B, CDK4P1, NCAN, CTD-2369P2.10, GAD2, OR9M1P, PLA2G10, GPR137C, DUX4L16, OR6N1, WI2-2334D6.1, GPC4, ECEL1P1, SSTR3, PSIP1, STMP1, CACNA2D2, PCBP3, CTB-159G17.4, SPATA31C2, NR6A1, SALL4, ANKRD34C, ZAN,
MEGF10, AC105342.1, TARS2P1, RAB3C, ATP5PD, SNX19P1, OTOG, ITGA7, HS3ST2, RCOR2, KRTAP25-1, DUX4L25, CCKBR, AIRE, CCDC172, OR5G5P, MARK2P13, KRTAP6-2, FXYD7, EEF1GP6, ATP7B, ARHGEF9, ACTN3, OSBPL10, SELENOV,
POM121L10P, RP11-1021N1.1, VN1R46P, TBC1D28, KAT8, THUMPD1P1, OR4A41P, KRTAP20-4, DRD5P2, RP11-147B8.4, IRX1P1, RP11-583F24.4, OR4D6, PRMT7, KRTAP19-8, C5orf47, POTEB3, KRTAP6-3, C12orf60, SEC14L5, MSANTD3-TMEFF1, DUX4L18, KRTAP6-1, INPP5F, SINHCAF,
CU104787.1, CD6, GARIN1B, SLC2A14, RPL34P3, CTPS2, OR5L2, CSHL1, RP11-161P17.2, GCNT2, TPTE, OR8U1, RHOT1, RP11-168P6.2, ZNF532, TUBA3C, HEPH, SLC6A6P1, RNF6P1, RP11-241F15.5, NLN, SNTG2, MYL6P1, KRTAP19-6, KRTAP19-4
